# GO0009072 aromatic amino acid family metabolic process

Organism: Homo sapiens
Source: miEAA, miRWalk GO mature

microRNAs (1):
- hsa-miR-335-5p
